Organism: Mus musculus
Source: Mouse Genome Informatics, Mammalian Phenotype annotations of single-gene genotypes

Genes whose perturbation gives this phenotype (2):
- Bhlha15 (basic helix-loop-helix family, member a15): Bhlha15<tm1Skz>/Bhlha15<tm1Skz> PMID:15003629
- Gnptab (N-acetylglucosamine-1-phosphate transferase, alpha and beta subunits): Gnptab<Gt(OST97730)Lex>/Gnptab<Gt(OST97730)Lex> PMID:17962477

Phenotype: abnormal parotid gland acinus morphology
any structural anomaly of any of the secretory units (acini) of either parotid gland which in human and rodent consist almost exclusively of serous secretory cells with their lumina continuous with intercalated ducts; in mouse, parotid gland acini are very small and consist of 3-4 tall pyramidal cells with strongly basophilic cytoplasm and basally located, large spherical nuclei; the serous secretory cells contain many secretory granules having an electron-lucent profile which are situated in the supranuclear cytoplasm; the serous secretory cells have a well-developed rough endoplasmic reticulum in the infranuclear region and are surrounded by myoepithelial cells
Identifier: MP:0013594
Parent terms: is a abnormal parotid gland morphology
